# utilization of carbon source: increased (mannitol)

Organism: Saccharomyces cerevisiae S288C
Source: Saccharomyces Genome Database phenotype annotations

Genes whose perturbation gives this phenotype (2):
- CYC8 (transcription regulator CYC8): reduction of function, classical genetics, mutant is able to utilize mannitol as a carbon source, while the wild-type parent cannot PMID:25304510
- TUP1 (chromatin-silencing transcriptional regulator TUP1): reduction of function, classical genetics, mutant is able to utilize mannitol as a carbon source, while the wild-type parent cannot PMID:25304510

Parent terms: is a utilization of carbon source: increased
